GO term: karyogamy involved in conjugation with cellular fusion
Species: Candida albicans SC5314
Database: Gene Ontology annotations
Description: During sexual reproduction, the creation of a single nucleus from multiple nuclei as a result of fusing the lipid bilayers that surround each nuclei. This occurs after cytogamy.
Identifier: GO:0000742
Parent terms: is a karyogamy; part of conjugation with cellular fusion
Aspect: biological process
Evidence codes: IBA biological aspect of ancestor; IEA electronic annotation; IGI genetic interaction; IMP mutant phenotype

Genes annotated directly (7):
- C6_01020W_A: acts upstream of or within, IEA
- CAALFM_C111250WA (microtubule-binding protein): acts upstream of or within, IEA
- JEM1 (Jem1p): acts upstream of or within, IGI with SGD:S000004827, SGD:S000003609 PMID:18754794
- KAR3 (Kar3p): acts upstream of or within, IMP PMID:18586948
- KAR5 (Kar5p): involved in, IBA
- USO5 (Uso5p): acts upstream of or within, IMP PMID:26024903
- VPS22 (ESCRT-II subunit protein): acts upstream of or within, IEA
